# CLIP3

Organism: Homo sapiens
Source: Harmonizome dataset Pathway Commons Protein-Protein Interactions
Set type: interacting protein
Association: protein-protein associations from low-throughput or high-throughput protein-protein interaction data
Measurement: association by data aggregation

CAP-GLY domain containing linker protein 3. This gene encodes a member of the cytoplasmic linker protein 170 family. Members of this protein family contain a cytoskeleton-associated protein glycine-rich domain and mediate the interaction of microtubules with cellular organelles. The encoded protein plays a role in T cell apoptosis by facilitating the association of tubulin and the lipid raft ganglioside GD3. The encoded protein also functions as a scaffold protein mediating membrane localization of phosphorylated protein kinase B. Alternatively spliced transcript variants have been observed for this gene. [provided by RefSeq, Dec 2010] (NCBI Entrez Gene Database, 25999)

Genes (7):
CASP8, CYLD, FADD, RIPK1, TNFRSF1A, TNFRSF21, UBC

Link: http://www.ncbi.nlm.nih.gov/gene/25999
